Organism: Homo sapiens
Source: Harmonizome dataset HMDB Metabolites of Enzymes
Set type: metabolite
Association: protein-metabolite associations by manual literature curation
Measurement: association by literature curation

Genes (34):
- PNLIPRP2 (pancreatic lipase related protein 2 (gene/pseudogene))
- P4HB (prolyl 4-hydroxylase subunit beta)
- MTTP (microsomal triglyceride transfer protein)
- APOA5 (apolipoprotein A5)
- DGAT2 (diacylglycerol O-acyltransferase 2)
- MOGAT1 (monoacylglycerol O-acyltransferase 1)
- PNPLA3 (patatin like domain 3, 1-acylglycerol-3-phosphate O-acyltransferase)
- DGAT1 (diacylglycerol O-acyltransferase 1)
- CPT1B (carnitine palmitoyltransferase 1B)
- LIPF (lipase F, gastric type)
- APOA4 (apolipoprotein A4)
- CEL (carboxyl ester lipase)
- LIPE (lipase E, hormone sensitive type)
- MOGAT2 (monoacylglycerol O-acyltransferase 2)
- SLC27A1 (solute carrier family 27 member 1)
- PNPLA4 (patatin like domain 4, phospholipase and triacylglycerol lipase)
- MGLL (monoglyceride lipase)
- PNLIP (pancreatic lipase)
- APOB (apolipoprotein B)
- APOC3 (apolipoprotein C3)
- CES1 (carboxylesterase 1)
- CD36 (CD36 molecule (CD36 blood group))
- CETP (cholesteryl ester transfer protein)
- LIPG (lipase G, endothelial type)
- APOA1 (apolipoprotein A1)
- PNLIPRP1 (pancreatic lipase related protein 1)
- CPT1A (carnitine palmitoyltransferase 1A)
- LPL (lipoprotein lipase)
- APOE (apolipoprotein E)
- PLB1 (phospholipase B1)
- CPT2 (carnitine palmitoyltransferase 2)
- LIPA (lipase A, lysosomal acid type)
- MOGAT3 (monoacylglycerol O-acyltransferase 3)
- LIPC (lipase C, hepatic type)

Gene list: TG(18:1(11Z)/14:0/20:3n6)
Link: http://www.hmdb.ca/metabolites/HMDB49081
